Organism: Candida tropicalis MYA-3404
Source: Gene Ontology annotations
Aspect: molecular function
Evidence codes: IEA electronic annotation

Genes annotated directly: enables, IEA (10):
CTRG_00119, CTRG_00007, VMA11, STV1, VPH1, ATP20, CUP5, CTRG_03603, ATP4, ATP7

Further genes annotated to more specific terms (36):
ALI1, ATP1, ATP16, ATP2, ATP3, ATP5, CNH1, COX13, COX4, COX5, COX6, COX8, COX9, CTRG_01700, CTRG_02400, CTRG_02762, CTRG_04098, CTRG_05195, CTRG_05349, CTRG_05431, CTRG_05824, CTRG_05841, FESUR1, HAK1, HGT10,
NHX1, NUP, PMA1, QCR7, QCR8, QCR9, RIP1, VCX1, VMA13, VMA4, VMA7

GO term: proton transmembrane transporter activity
Enables the transfer of a proton from one side of a membrane to the other.
Identifier: GO:0015078
Synonyms: hydrogen ion transmembrane transporter activity; proton transporter activity
Parent terms: is a monoatomic cation transmembrane transporter activity
Child terms with annotated genes: cytochrome-c oxidase activity (10); quinol-cytochrome-c reductase activity (4); NADH dehydrogenase (ubiquinone) activity (6); P-type proton-exporting transporter activity (2); proton channel activity (6); solute:proton symporter activity (4); proton-transporting ATPase activity, rotational mechanism (6); metal cation:proton antiporter activity (3)
